Organism: Homo sapiens
Source: Enrichr library Rummagene signatures
Set type: gene sets mined from supplementary tables of open-access papers
Resource: https://rummagene.com/

Labelled up (16):
- MLF1 (myeloid leukemia factor 1)
- SYNGR4 (synaptogyrin 4)
- MT-ND3 (mitochondrially encoded NADH dehydrogenase 3)
- EPHA4 (EPH receptor A4)
- CCDC6 (coiled-coil domain containing 6)
- TMEM234 (transmembrane protein 234)
- GPI (glucose-6-phosphate isomerase)
- HIF3A (hypoxia inducible factor 3 subunit alpha)
- NUB1 (negative regulator of ubiquitin like proteins 1)
- CACTIN (cactin, spliceosome C complex subunit)
- NOS1AP (nitric oxide synthase 1 adaptor protein)
- VWA1 (von Willebrand factor A domain containing 1)
- ADAM11 (ADAM metallopeptidase domain 11)
- NIP7 (nucleolar pre-rRNA processing protein NIP7)
- CEP70 (centrosomal protein 70)
- PHIP (PHIP subunit of CUL4-Ring ligase complex)

Gene set: PMC6091030-12958 2018 Article 392.nxml--Up-regulated mRNAs
Study: PMC6091030
